Gene set: MCC
Species: Homo sapiens
Database: Harmonizome dataset Hub Proteins Protein-Protein Interactions
Description: mutated in colorectal cancers. This gene is a candidate colorectal tumor suppressor gene that is thought to negatively regulate cell cycle progression. The orthologous gene in the mouse expresses a phosphoprotein associated with the plasma membrane and membrane organelles, and overexpression of the mouse protein inhibits entry into S phase. Multiple transcript variants encoding different isoforms have been found for this gene. [provided by RefSeq, Jul 2008] (NCBI Entrez Gene Database, 4163)
Link: http://www.ncbi.nlm.nih.gov/gene/4163
Set type: hub protein
Association: protein-hub protein associations from aggregated protein-protein interaction data
Measurement: association by data aggregation

Genes (239):
ACACA, ACAT1, ACAT2, ACOT13, AHCY, AIMP1, AK2, AKR1B1, ANXA2, AP2S1, APEH, APEX1, APRT, ATP6V1E1, BCAS2, CACYBP, CAPZA1, CAPZB, CBR1, CCNA1, CDK4, CDKN2A, CLIC1, CLIC4, CLIC5,
CLTC, CMPK1, CNBP, COMT, COPB2, COPS6, CRYZ, CS, CSDE1, CSNK1D, CSNK1E, CUL1, CUL2, CUTA, CYB5B, CYCS, DCUN1D1, DDOST, DDX21, DFFA, DNM2, DRG1, DUSP3, ECH1, ECHS1,
ECI1, EEF1B2, EEF1D, EIF2B1, EIF3A, EIF3D, EIF3F, EIF3H, EIF3I, EIF3J, EIF4G1, EIF4H, EIF6, ELP1, EPRS1, ERBIN, ERP29, ESD, ETFA, EZR, FABP5, FHL1, FKBP3, GANAB, GAPDH,
GCLM, GLOD4, GNB1, GNPDA1, GOLGA4, GOT2, GRB2, GSPT1, HADH, HPRT1, HSPA4L, HYOU1, IARS1, KATNAL2, KCTD12, KRT18, LETM1, LRPPRC, LRRC59, LTA4H, MAP2K2, MAP3K3, MAPRE1, MARS1, MASP2,
MCM3, MCM4, MCM5, MCM6, MCM7, MLEC, MMS19, MOB4, MRM3, MRPL14, MRPL58, MRPS16, MSH2, MSH6, MTHFD1, MTHFD2, MYH10, MYL12A, NAA10, NAA15, NASP, NFKBIB, NHERF1, NHERF2, NPEPPS,
NPM1, NUDT21, NUDT5, NUP155, OAT, OTUB1, PAFAH1B2, PAICS, PCBP3, PCMT1, PCNA, PDCD10, PDCD5, PDCD6IP, PDHB, PFAS, PFDN2, PFKM, PFKP, PGRMC1, PHB2, PNP, PNPT1, PPIB, PPP2CB,
PPP2R1A, PSMA1, PSMA3, PSMA6, PSMA7, PSMB3, PSMD13, PSMD14, PSMD2, PSMD6, PSMD8, PSME3, PSPC1, PTGES3, PUS7, PYCR2, PYGL, RAB1B, RAB21, RAB2A, RAB7A, RANBP1, RAP1B, RASAL2, REXO2,
RHOC, RPL21, RPL23A, RPL24, RPS14, RPS3A, RPS6KA3, RRM1, S100A9, SAR1A, SCRIB, SDHB, SEC13, SEC63, SEPTIN2, SF3B6, SFXN1, SMC3, SMC4, SNRNP200, SNRPB2, SNX27, SNX3, SOD2, SSRP1,
STK24, STOML2, STRIP1, STRN, STRN3, STRN4, SUPT16H, SYMPK, TAGLN2, TALDO1, TARS1, TBCA, TFAM, TFRC, TKT, TMA16, TMED2, TMX1, TP53RK, TPM2, TPM3, TPP2, TRMT112, TSFM, TSN,
TUFM, UBA2, UBE2M, UBXN1, UCHL1, UGGT1, VARS1, VARS2, VCP, VDAC1, VHL, VPS35, WDR5, ZBTB24
